# mitochondrial asparaginyl-tRNA aminoacylation

Organism: Aspergillus nidulans FGSC A4
Source: Gene Ontology annotations
Aspect: biological process
Evidence codes: IEA electronic annotation

The process of coupling asparagine to asparaginyl-tRNA in a mitochondrion, catalyzed by asparaginyl-tRNA synthetase. In tRNA aminoacylation, the amino acid is first activated by linkage to AMP and then transferred to either the 2'- or the 3'-hydroxyl group of the 3'-adenosine residue of the tRNA.

Genes annotated directly (1):
- ANIA_03073 (asparagine--tRNA ligase SLM5): involved in, IEA

Identifier: GO:0070145
Parent terms: is a asparaginyl-tRNA aminoacylation; is a tRNA aminoacylation for mitochondrial protein translation
